# ZNF580 (zinc finger protein 580)

Organism: Homo sapiens
Source: ChEA3 tissue library, heart
Content: genes co-expressed with the factor in samples of this tissue

Co-expressed genes (300):
GLI4, CCDC106, RING1, RHBDD2, RBM42, NRSN2, ARF5, AGPAT1, WDR83OS, RTL8A, SH3GLB2, MED29, AGAP3, CCS, ZFTRAF1, PRR14, TADA3, ERI3, GIPC1, MRPL43, RFNG, MAP2K2, TCEA2, GPS1, CDK9,
PTDSS2, ZFPL1, MRPL28, OXLD1, ZC3H3, RTL8C, TUBG2, CUEDC2, RAB40C, DPM2, GNB2, PGAP3, KCTD17, UBL7, CHMP1A, PIGQ, PIN1, ABHD12, ARF1, DNPH1, STX10, DGCR6L, SF3B5, PUF60, B3GAT3,
IFI27L1, RAB11B, CUTA, VPS28, TRIR, LAMTOR1, POLD2, SUPT5H, CDC34, FAM32A, OTUB1, ABHD8, ADCK5, GDI1, TRABD, RANGRF, ATG4B, NPEPL1, USP20, SERTAD3, COASY, NFKBIL1, HSD17B10, FAAP100, TMEM222,
PEF1, CDIPT, SAMD10, FPGS, METTL26, NAA10, COPE, MOSPD3, TRMT2A, FAM50A, TMEM129, C19orf53, ACTR1A, FKBP8, CLPP, CD2BP2, B4GALT2, RAB24, PTOV1, MLST8, RRAGA, SCAF1, PAF1, PSMD13, FKBP2,
MANBAL, ATP6AP1, TBC1D13, ISOC2, R3HCC1, PSMC5, DYNLRB1, BABAM1, FAM89B, UCK1, PAXX, GPX1, SCRN2, TMEM9, LRCH4, DXO, CD320, ARRDC1, IFI27L2, SIRT6, FIZ1, ELP6, TBCB, CDC37, ITPA,
SELENOO, ANAPC2, BBLN, C1orf159, SSU72, NT5C, PGAP6, TAF6, RFXANK, BAK1, MTCH1, NKIRAS2, ZBTB22, AAR2, CENPT, CSNK1D, MVB12A, TECR, PYGO2, EIF3G, RXRB, URM1, CRTC1, ARPC1A, TEAD3,
ZFAND2B, PDXP, AAMP, GUK1, DRG2, AKR7A2, SSBP4, LRRC14, MCRIP1, UBAC2, EGLN2, PNKP, FBXL15, DPP7, NT5C3B, DPCD, SCAND1, RHOT2, LYPLA2, TAF6L, MED25, POLL, SART1, MLLT1, TESK1,
GRINA, SDF4, ABHD17A, LMAN2, GPR137, MPND, RUSF1, B4GALT3, PMPCA, AKAP17A, DRAP1, SGTA, UROS, NHP2, REXO1, GPSM1, CHMP2A, FAM234A, RPUSD1, PEMT, MED15, PIGS, NOSIP, TPD52L2, STRN4,
CTBP1, LRRC75B, FAM3A, GET4, PPP6R1, MRPS26, SSH3, SLC39A3, HRAS, ARL16, UROD, DUS1L, GNG5, SIVA1, ATP6V0B, TMEM259, EIF5A, DECR2, C11orf68, TMEM240, SPSB3, NAT14, PLD3, SZRD1, ZDHHC8,
FASTK, VPS25, TAX1BP3, GPAA1, SGSM3, FLYWCH2, COQ8B, TELO2, PPP1CA, SLC35A4, MRPL49, INTS15, KIFC2, ZNF444, NAXD, COX6A1, DNAL4, DCTN3, HEXD, XKR8, SH2B1, SLC33A2, NCKIPSD, AUP1, ATAD3A,
R3HDM4, DDX49, ZNF408, BACC1, TMEM14C, ZBTB48, WDR6, BANF1, RAB11FIP3, LAGE3, SPATC1L, ANTKMT, PSMD3, PREB, BCAR1, SCAMP2, STX5, GPX4, CYTH2, PRKRIP1, DHPS, PSMB5, NELFB, PCBP4, ZNHIT1,
ARHGDIA, PPP4C, CYB5R3, ATP6V1G1, SMARCD3, G6PC3, GRB2, CNPY3, SGSH, LMF2, CXXC1, PCED1A, AKT1S1, CCM2, APH1A, SHKBP1, TSSC4, ATP6V0C, CIAPIN1, FBXL6, COMMD5, KRTCAP2, PSMC3, DEAF1, SHARPIN
